# stem cell population maintenance

Organism: Danio rerio
Source: Gene Ontology annotations
Aspect: biological process
Evidence codes: IBA biological aspect of ancestor; IDA direct assay; IMP mutant phenotype; ISS sequence or structural similarity

The process by which an organism or tissue maintains a population of stem cells of a single type. This can be achieved by a number of mechanisms: stem cell asymmetric division maintains stem cell numbers; stem cell symmetric division increases them; maintenance of a stem cell niche maintains the conditions for commitment to the stem cell fate for some types of stem cell; stem cells may arise de novo from other cell types.

Genes annotated directly (11):
- bsx (brain specific homeobox): involved in, IBA
- ccr2 (C-C motif chemokine receptor 2): acts upstream of or within, IMP PMID:33568815
- celsr1a (cadherin EGF LAG seven-pass G-type receptor 1a): acts upstream of or within, IMP PMID:31985398
- lin28ab (lin-28 RNA binding posttranscriptional regulator Ab): involved in, ISS
- med14 (mediator complex subunit 14): acts upstream of or within, IMP PMID:25772472
- mettl14 (methyltransferase 14, N6-adenosine-methyltransferase non-catalytic subunit): involved in, ISS
- mettl3 (methyltransferase like 3): involved in, ISS
- nampt1 (nicotinamide phosphoribosyltransferase 1): acts upstream of or within, IMP PMID:33568815
- prdm14 (PR domain containing 14): acts upstream of or within, IDA PMID:30630825
- si:ch211-207g17.3 (si:ch211-207g17.3): acts upstream of or within, IMP PMID:33568815
- tal1 (T-cell acute lymphocytic leukemia 1): acts upstream of or within, IMP PMID:24046317

Further genes annotated to more specific terms (14):
- adad1 (adenosine deaminase domain containing 1 (testis-specific))
- nr5a2 (nuclear receptor subfamily 5, group A, member 2)
- her4.4 (hairy-related 4, tandem duplicate 4)
- notch1b (notch receptor 1b)
- nanos2 (nanos homolog 2)
- her2 (hairy-related 2)
- her4.5 (hairy-related 4, tandem duplicate 5)
- her4.3 (hairy-related 4, tandem duplicate 3)
- her15.2 (hairy and enhancer of split-related 15, tandem duplicate 2)
- cdh2 (cadherin 2, type 1, N-cadherin (neuronal))
- her4.2 (hairy-related 4, tandem duplicate 2)
- piwil2 (piwi-like RNA-mediated gene silencing 2)
- fezf2 (FEZ family zinc finger 2)
- nanos3 (nanos homolog 3)

Identifier: GO:0019827
Parent terms: is a multicellular organismal process; is a maintenance of cell number
Child terms with annotated genes: germ-line stem cell population maintenance (4); somatic stem cell population maintenance (1); neuronal stem cell population maintenance (9)
